GO term: long-chain fatty acid catabolic process
Species: Xenopus tropicalis
Database: Gene Ontology annotations
Description: The chemical reactions and pathways resulting in the breakdown of a long-chain fatty acid. A long-chain fatty acid has an aliphatic tail containing 13 to 22 carbons.
Identifier: GO:0042758
Synonyms: long-chain fatty acid breakdown; long-chain fatty acid catabolism; long-chain fatty acid degradation
Parent terms: is a long-chain fatty acid metabolic process; is a fatty acid catabolic process
Aspect: biological process
Evidence codes: IBA biological aspect of ancestor; IEA electronic annotation

Genes annotated directly (3):
- adtrp (androgen-dependent TFPI-regulating protein): involved in, IBA
- LOC100495442 (androgen-induced gene 1 protein): involved in, IBA
- acadl (acyl-CoA dehydrogenase long chain): acts upstream of or within, IEA | involved in, IBA
